Structure: interneuromast cell
Species: Danio rerio
Database: Alliance of Genome Resources curated wild-type expression
Description: Interneuromast cell is a neuroectodermal cell deposited by the migrating lateral line primordium between the neuromasts. Interneuromast cells proliferate and migrate to form additional neuromasts.
Identifier: ZFA:0009365
Synonyms: interneuromast cells
Parent terms: is a neurectodermal cell; part of lateral line system
Aspect: zebrafish anatomy

Genes expressed here (6):
- ctnnb2 (catenin, beta 2): (Larval:Day 4, RNA in situ) PMID:24642408; (Larval:Protruding-mouth, RNA in situ) PMID:24642408; 2 more
- lef1 (lymphoid enhancer binding factor 1): (Hatching:Long-pec, RNA in situ) PMID:24642408; (Pharyngula:Prim-5, RNA in situ) PMID:25803583; 4 more
- eya1 (EYA transcriptional coactivator and phosphatase 1): (Larval:Protruding-mouth, RNA in situ) PMID:15629703; (Pharyngula:High-pec, RNA in situ) PMID:15629703
- gdnfa (glial cell derived neurotrophic factor a): (Hatching:Long-pec, RNA in situ) PMID:20974953
- ackr3b (atypical chemokine receptor 3b): (Pharyngula:Prim-15, RNA in situ) PMID:17394634
- sfrp1a (secreted frizzled-related protein 1a): (Hatching:Long-pec, RNA in situ) PMID:24642408; (Pharyngula:Prim-5, RNA in situ) PMID:16545988; 2 more
